Shewanella frigidimarina: curated Gene Ontology annotations
Source: UniProt-GOA
Evidence codes: NAS non-traceable author statement

outer membrane-bounded periplasmic space (cellular component, GO:0030288)
- fccA (Fumarate reductase (cytochrome)): located in, NAS PMID:1333793

anaerobic electron transport chain (biological process, GO:0019645)
- fccA: involved in, NAS PMID:1333793

anaerobic respiration (biological process, GO:0009061)
- fccA: involved in, NAS PMID:1333793

electron transfer activity (molecular function, GO:0009055)
- fccA: enables, NAS PMID:1333793
